# histone H3K9cr reader activity

Organism: Rattus norvegicus
Source: Gene Ontology annotations
Aspect: molecular function
Evidence codes: ISO sequence orthology

A histone reader that recognizes a histone H3 crotonylated at lysine 9.

Genes annotated directly (1):
- Brd3 (bromodomain containing 3): enables, ISO

Identifier: GO:0140019
Parent terms: is a histone H3 reader activity
